fibroblast growth factor receptor signaling pathway involved in orbitofrontal cortex development (GO:0035607)
Rattus norvegicus, miEAA, GO Annotations indirect mature

microRNAs (1):
rno-miR-214-3p
